Organism: Homo sapiens
Source: miEAA, miRWalk GO mature

microRNAs (58):
- hsa-let-7a-5p
- hsa-miR-1-3p
- hsa-miR-101-3p
- hsa-miR-103a-3p
- hsa-miR-125b-5p
- hsa-miR-135a-5p
- hsa-miR-136-5p
- hsa-miR-143-3p
- hsa-miR-148a-3p
- hsa-miR-149-5p
- hsa-miR-153-3p
- hsa-miR-155-5p
- hsa-miR-15a-5p
- hsa-miR-15b-5p
- hsa-miR-16-5p
- hsa-miR-17-5p
- hsa-miR-181a-5p
- hsa-miR-181b-5p
- hsa-miR-181c-5p
- hsa-miR-181d-5p
- hsa-miR-182-5p
- hsa-miR-192-5p
- hsa-miR-195-5p
- hsa-miR-196b-5p
- hsa-miR-200b-3p
- hsa-miR-200c-3p
- hsa-miR-204-5p
- hsa-miR-20a-5p
- hsa-miR-21-5p
- hsa-miR-215-5p
- hsa-miR-24-2-5p
- hsa-miR-26b-5p
- hsa-miR-296-3p
- hsa-miR-296-5p
- hsa-miR-29a-3p
- hsa-miR-29b-3p
- hsa-miR-29c-3p
- hsa-miR-30a-5p
- hsa-miR-335-5p
- hsa-miR-342-3p
- hsa-miR-34a-5p
- hsa-miR-34b-3p
- hsa-miR-34b-5p
- hsa-miR-34c-5p
- hsa-miR-365a-3p
- hsa-miR-375-3p
- hsa-miR-423-3p
- hsa-miR-429
- hsa-miR-449a
- hsa-miR-451a
- hsa-miR-615-3p
- hsa-miR-630
- hsa-miR-7-5p
- hsa-miR-744-5p
- hsa-miR-769-3p
- hsa-miR-93-5p
- hsa-miR-96-5p
- hsa-miR-98-5p

microRNA set: GO0031103 axon regeneration
